Organism: Homo sapiens
Source: Gene Ontology annotations
Aspect: biological process
Further genes annotated only to more specific terms: 329
Evidence codes: IDA direct assay; IEA electronic annotation; IMP mutant phenotype; ISS sequence or structural similarity; NAS non-traceable author statement; TAS traceable author statement

Genes annotated directly (20):
- RPS6KA5 (ribosomal protein S6 kinase A5): involved in, TAS PMID:18508628; IEA
- CLEC4A (C-type lectin domain family 4 member A): involved in, IDA PMID:18258799
- MIR210 (microRNA 210): involved in, IMP (has input BMP2; causally upstream of negative regulation of BMP signaling pathway) PMID:29944867
- MIR98 (microRNA 98): involved in, IDA (has input BMP2; occurs in mesenchymal stem cell of the bone marrow; causally upstream of negative regulation of BMP signaling pathway) PMID:27860183
- IL10 (interleukin 10): involved in, IDA PMID:1940799; IEA
- GPNMB (glycoprotein nmb): involved in, IDA (occurs in T cell; has end location T cell; has start location CD14-positive monocyte; part of negative regulation of T cell proliferation; has end location T cell) PMID:19350579
- FCGR2B (Fc gamma receptor IIb): involved in, TAS PMID:26683154
- ASB1 (ankyrin repeat and SOCS box containing 1): involved in, NAS PMID:11111040
- GBP7 (guanylate binding protein 7): involved in, IMP PMID:33408175
- NLRP12 (NLR family pyrin domain containing 12): involved in, IDA PMID:16203735
- RPS6KA4 (ribosomal protein S6 kinase A4): involved in, TAS PMID:18508628; IEA
- CASP3 (caspase 3): involved in, IMP PMID:36002459
- HDAC9 (histone deacetylase 9): involved in, IDA (occurs in macrophage) PMID:28855441
- MIR200C (microRNA 200c): involved in, IDA (occurs in preosteoblast) PMID:27529418
- CIDEA (cell death inducing DFFA like effector a): involved in, IMP PMID:15919794
- MIR155 (microRNA 155): acts upstream of, IDA (has output IL6; occurs in immature conventional dendritic cell; has output IL1B; occurs in immature conventional dendritic cell) PMID:22815348
- TWSG1 (twisted gastrulation BMP signaling modulator 1): involved in, IDA (occurs in CD4-positive helper T cell; part of transforming growth factor beta receptor signaling pathway) PMID:17164348
- RGCC (regulator of cell cycle): acts upstream of, IMP PMID:19162005
- MIR93 (microRNA 93): involved in, IMP (has input BMP2; part of negative regulation of BMP signaling pathway; occurs in mesenchymal stem cell of femoral bone marrow) PMID:28797104
- FOXP3 (forkhead box P3): involved in, IDA PMID:11483607

Genes annotated directly: involved in, IEA (10):
AXL BCL3 BTK CRYBA1 NFKB1 OTUD5 REL RELA SLAMF1 TYROBP

Genes annotated directly: involved in, ISS (4):
- SRGN (serglycin)
- PTGER4 (prostaglandin E receptor 4)
- PPP1R11 (protein phosphatase 1 regulatory inhibitor subunit 11)
- SLC11A1 (solute carrier family 11 member 1)

Genes annotated directly: involved in, ISS; IEA (7):
- BTN2A2 (butyrophilin subfamily 2 member A2)
- SYT11 (synaptotagmin 11)
- N4BP1 (NEDD4 binding protein 1)
- FFAR4 (free fatty acid receptor 4)
- NPTN (neuroplastin)
- LGR4 (leucine rich repeat containing G protein-coupled receptor 4)
- ATP2B1 (ATPase plasma membrane Ca2+ transporting 1)

Complexes and other annotated entities (1):
- hsa-miR-155-5p: involved in, IDA (occurs in microglial cell; part of defense response to virus; has input IL1B; occurs in microglial cell; part of defense response to virus) PMID:24885259

GO term: negative regulation of cytokine production
Any process that stops, prevents, or reduces the rate of production of a cytokine.
Identifier: GO:0001818
Synonyms: down regulation of cytokine biosynthetic process; down regulation of cytokine production; down-regulation of cytokine biosynthetic process; down-regulation of cytokine production; downregulation of cytokine biosynthetic process; downregulation of cytokine production
Parent terms: is a regulation of cytokine production; is a negative regulation of gene expression; is a negative regulation of multicellular organismal process
Regulates: negatively regulates cytokine production
Child terms with annotated genes: negative regulation of cytokine production involved in immune response (26); negative regulation of type I interferon production (50); negative regulation of chemokine production (31); negative regulation of connective tissue growth factor production (1); negative regulation of granulocyte macrophage colony-stimulating factor production (1); negative regulation of hepatocyte growth factor production (2); negative regulation of type II interferon production (38); negative regulation of interleukin-1 production (56); negative regulation of interleukin-10 production (22); negative regulation of interleukin-12 production (15); negative regulation of interleukin-13 production (6); negative regulation of interleukin-16 production (2); negative regulation of interleukin-17 production (22); negative regulation of interleukin-18 production (5); negative regulation of interleukin-2 production (23); negative regulation of interleukin-21 production (5); negative regulation of interleukin-23 production (2); negative regulation of interleukin-27 production (1); negative regulation of interleukin-3 production (1); negative regulation of interleukin-4 production (5); negative regulation of interleukin-5 production (5); negative regulation of interleukin-6 production (60); negative regulation of interleukin-7 production (1); negative regulation of interleukin-8 production (37); negative regulation of type III interferon production (2); negative regulation of transforming growth factor beta production (13); negative regulation of fibroblast growth factor production (4); negative regulation of interleukin-33 production (3); negative regulation of interleukin-37 production (1); negative regulation of interleukin-34 production (2); negative regulation of interleukin-32 production (1); negative regulation of cytokine production involved in inflammatory response (48); negative regulation of macrophage colony-stimulating factor production (2); negative regulation of tumor necrosis factor superfamily cytokine production (75); negative regulation of vascular endothelial growth factor production (28)
